# ZC3H8 (zinc finger CCCH-type containing 8)

Organism: Homo sapiens
Source: ChEA3 tissue library, colon
Content: genes co-expressed with the factor in samples of this tissue

Co-expressed genes (300):
SCAI, RNFT2, ZNF431, NME7, ZNF766, ZNF620, ZNF426, ZNF714, CTD-2521M24.4, MTO1, ZBTB8A, WDR31, ZNF791, AP4S1, ASB3, AGO3, NKAP, ZBTB8B, RP11-307A17.2, ACBD7, ZNF713, DNTTIP2, SLC27A5, MRPL42, PGBD4,
THAP6, SAG, DZANK1, ZNF26, ZNF8, SMAD2, CYP3A43, METTL8, SLC36A2, ZNF70, CA5A, WTIP, RP11-111M22.2, TRIM72, FAM227A, FAM221A, ZNF554, XRCC2, TMEM192, SLC35E3, TMEM116, CYP1A2, KIAA1328, MMS22L, ARSG,
CEACAM22P, NANOG, ZNF850, TMEM212, ADAMTSL3, ZNF557, RPS6KA5, CFAP74, MEIOC, TSPAN10, FTO, MLANA, MYLK3, SFXN2, CRX, WDPCP, AS3MT, FAM228B, TCF23, CA5B, CCDC122, ORC4, RAD51D, ZNF382, USP8,
CCDC150, TRUB2, HELB, NEDD4, LYRM4, ZNF665, LINC02210, OLA1P3, CEP43, MORC4, MORN3, RP11-231P20.2, ODF2L, ZNF7, ZNF383, MAB21L3, ZNF670-ZNF695, TRAPPC2, CTC-539A10.7, INTU, ZNF283, LRRC57, RBM28, CFAP97D1, ZNF562,
SCLY, ZNF891, TERB1, NPFFR1, TMEM45A, SSTR2, ZNF527, ZNF726, SCD5, LRRC37A9P, RPAP2, ZBTB25, STK3, CYP4F8, RP11-586D19.1, HOGA1, AP1M1, ZSCAN30, MIPOL1, METTL21A, TYW5, NRDE2, CFAP92, GPALPP1, PXMP4,
ZNF793, YAF2, GEMIN6, ZNF280D, C12orf76, RP4-701O16.5, CRPPA, RPGRIP1L, LYRM7, CDIN1, TRIM73, RP11-124D2.7, ATXN3, AC005176.2, ZNF445, CCDC90B, XPNPEP3, RIPPLY3, PKD1L2, ABRAXAS1, SEC14L6, CACNA1A, MTRFR, ZNF519, IFT22,
C15orf40, CYSLTR1, CTC-281F24.3, TCTN1, HNRNPA1P54, OR7D2, EYS, SHISA9, FBXO22, LRCH3, CCDC158, RILPL2, SKA1, ZNF774, LRRC49, TMEM182, POLN, MYO15A, RP5-1000K24.2, KCNG4, ZNF19, DLEU1, HTN3, PAAF1, FAM241A,
ZNF37A, NEK5, LDHAL6CP, AL354828.1, ASTN2, ZNF788P, CLN5, CYB5R5, CFAP54, LIN28A, AC111200.2, CCDC125, PPP5D1P, ICA1L, CHAF1B, RBM22P2, GABPB2, SPACA9, FAM153CP, P2RX5-TAX1BP3, DNAAF1, IRGQ, IAPP, CHST12, ZNF66,
ZNF430, ZNF268, KCNB1, HINFP, STK33, AC110926.4, HTN1, SPMIP5, ZNF546, ZNF506, DRC8, C5AR2, SVOP, RNF222, ZNF101, KPNA5, TBC1D32, RP11-455G16.1, PSMD9, NIFKP4, LCLAT1, SLC2A11, METTL2B, RILPL1, ATP9B,
RNF115, CA6, CFAP251, RP11-77H9.1, TEX9, TTC7B, CATSPERG, MTFMT, MCF2L2, GOLGA6L22, SRD5A1, RIMS2, RP11-169L17.3, MYCBPAP, SEPTIN14, SLC19A4P, DNAL1, HERC4, ZNF483, EIF4E, RP11-2I17.1, ZNF684, PIAS2, KIAA2012, CMSS1,
KCNJ14, RP11-47I22.4, TAF8, C8orf34, AC017081.1, AC017081.3, USP49, SYNPO2L, CCDC144CP, C2orf81, FLG2, DMC1, KYNU, ZNF765, ZNF674, ALG11, AF111168.1, PRND, DENND2C, PRR19, RP11-390M11.1, ANKLE2, RAD9B, GVQW1, KAT7,
ZDHHC15, AC004813.1, ASB18, KIF6, CFAP107, AC074019.2, KLRD1, MAS1, ACOXL, IZUMO1, SRGAP1, GRAMD4P3, OPA3, LCA5L, HYPK, AL023806.1, ZNF724, PDZD7, RP11-570L14.1, FRK, SLC26A8, YIPF4, ZNF37BP, HAP1, PRSS27
